regulation of calcium ion-dependent exocytosis of neurotransmitter
Homo sapiens, miEAA, miRPathDB GO Biological process mature

microRNAs (2):
hsa-miR-8485 hsa-let-7c-5p
